# neuromast hair cell morphogenesis (GO:0035678)

Organism: Danio rerio
Source: FishEnrichr library GO Biological Process GeneRIF Predicted zscore
Set type: genes predicted for the term from their co-expression with genes already linked to it

Genes (97):
abcc6a, ackr3b, adgra2, adgrg6, ajuba, and1, and2, aqp3a, barx1, boc, cav1, cd2ap, cdon, cemip2, cfl1l, cldnb, col12a1a, col12a1b, col18a1a, col1a1a, col1a1b, col4a6, crabp2a, creb3l2, ctnna1,
cxadr, disp1, dlx1a, dlx2a, dlx3b, dlx5a, enpp2, ephb4b, erbb2, fbln1, fbn3, fgf10a, fgfr1a, fgfr2, foxc1b, frem1b, fzd2, fzd7a, gli1, gli2a, gli2b, gpc4, grhl1, hapln1a, hes1,
hey1, hmcn2, igf2bp1, inppl1a, ism1, itga8, jag1b, jupa, klf6a, lamb1a, lrp5, lum, mmp11a, mmp14a, mmp14b, mmp15b, net1, notch3, pard6gb, pax9, pcdh18b, pdgfra, pdgfrb, plod1a, plxnb2a.1,
prdm5, prpf8, ptgdsb.1, quob, runx2b, selenon, septin9a, sfrp2, smarca4a, smo, sox5, sparc, tfap2c, tp63, twist3, vangl2, vap, vclb, wls, wnt5b, yap1, zbtb16a
